Organism: Homo sapiens
Source: Probes & Drugs

Targets (4):
- JAK2 (Janus kinase 2): biochemical pActivity 7.76
- JAK1 (Janus kinase 1): biochemical pActivity 8.02
- JAK3 (Janus kinase 3): biochemical pActivity 7.02
- TYK2 (tyrosine kinase 2): biochemical pActivity 7.12

Compound: OCLACITINIB
